type B pancreatic cell development
Bos taurus, Gene Ontology annotations

The process whose specific outcome is the progression of a type B pancreatic cell over time, from its formation to the mature structure. A type B pancreatic cell is a cell located towards center of the islets of Langerhans that secretes insulin.

Identifier: GO:0003323
Synonyms: pancreatic B cell development; pancreatic beta cell development
Parent terms: is a epithelial cell development; part of type B pancreatic cell differentiation
Aspect: biological process
Evidence codes: IEA electronic annotation; ISS sequence or structural similarity

Genes annotated directly (2):
- BMP4 (bone morphogenetic protein 4): involved in, IEA; ISS
- CDH2 (cadherin 2): involved in, ISS

Genes annotated directly: involved in, IEA (5):
BMP5 BMP6 DLL1 MIR541 PDPK1

Complexes and other annotated entities (1):
- Bta-Mir-541_pre stem-loop: involved in, IEA
